GO term: uridine kinase activity
Species: Mus musculus
Database: Gene Ontology annotations
Description: Catalysis of the reaction: ATP + uridine = ADP + UMP.
Identifier: GO:0004849
Synonyms: uridine phosphokinase activity
Parent terms: is a nucleoside kinase activity
Aspect: molecular function
Evidence codes: IBA biological aspect of ancestor; IDA direct assay; IEA electronic annotation; ISO sequence orthology; ISS sequence or structural similarity

Genes annotated directly (3):
- Uck1 (uridine-cytidine kinase 1): enables, IDA (part of UMP salvage) PMID:8951040; IEA; ISS; IBA; 1 more
- Uckl1 (uridine-cytidine kinase 1-like 1): enables, IEA; ISS; IBA; ISO
- Uck2 (uridine-cytidine kinase 2): enables, IEA; ISS; IBA; ISO; 1 more
